Relations of Homo sapiens SIAH1 in MSigDB transcription factor motif sets, through Pathway Commons

SIAH1 has its expression controlled by FOXD3.